Organism: Homo sapiens
Source: CellMarker 2.0
Tissue: Chorionic villus
Condition: normal

Marker genes (3):
- CD34 (CD34 molecule): experiment (PMID 26662130)
- CD44 (CD44 molecule (IN blood group)): experiment (PMID 26662130)
- PTPRC (protein tyrosine phosphatase receptor type C): reported as CD45; experiment (PMID 26662130)

Cell type: Mesenchymal stem cell, Chorionic villus
Cell Ontology: CL:0000134
Papers: Potential of placental-derived human mesenchymal stem cells for osteogenesis and neurogenesis. Romanian journal of morphology and embryology = Revue roumaine de morphologie et embryologie 2015 (PMID 26662130)
